Organism: Homo sapiens
Source: Probes & Drugs

Targets (4):
- ADORA2B (adenosine A2b receptor): cellular pActivity 4.77
- ADORA3 (adenosine A3 receptor): cellular pActivity 4.48
- ADORA1 (adenosine A1 receptor): cellular pActivity 5.06
- ADORA2A (adenosine A2a receptor): cellular pActivity 5.32

Compound: PD183415
